NONMMUG007332
Mus musculus, miEAA, NPInter mature

microRNAs (3):
mmu-miR-296-5p, mmu-miR-323-3p, mmu-miR-33-5p
